# PKD2 (protein kinase D2)

Organism: Homo sapiens
Source: KEA3, NetworKIN library
Content: substrates predicted by NetworKIN

Predicted substrates (12):
APPL1, CSNK1D, CSNK1E, HDAC7, MEF2D, PKD1, PKD2, PLEK, PLIN3, PRKD2, STOM, XPO1
